Set: segmental plate
Species: Danio rerio
Database: FishEnrichr library Anatomy GeneRIF Predicted zscore
Set type: genes predicted for the term from their co-expression with genes already linked to it

Genes (40):
- frem1b (Fras1 related extracellular matrix 1b)
- net1 (neuroepithelial cell transforming 1)
- selenon (selenoprotein N)
- gpc4 (glypican 4)
- dld (deltaD)
- tbxta (T-box transcription factor Ta)
- prrx1b (paired related homeobox 1b)
- smo (smoothened, frizzled class receptor)
- lamb1a (laminin subunit beta 1a)
- alcamb (activated leukocyte cell adhesion molecule b)
- wls (Wnt ligand secretion mediator)
- bmp3 (bone morphogenetic protein 3)
- yap1 (Yes1 associated transcriptional regulator)
- sox11a (SRY-box transcription factor 11a)
- sparc (secreted protein, acidic, cysteine-rich (osteonectin))
- foxc1a (forkhead box C1a)
- erbb2 (erb-b2 receptor tyrosine kinase 2)
- pcdh18b (protocadherin 18b)
- fgf3 (fibroblast growth factor 3)
- cdx4 (caudal type homeobox 4)
- dusp6 (dual specificity phosphatase 6)
- her1 (hairy-related 1)
- serpine1 (serpin peptidase inhibitor, clade E (nexin, plasminogen activator inhibitor type 1), member 1)
- wnt8-2 (protein Wnt-8a ORF2)
- dlx3b (distal-less homeobox 3b)
- fzd2 (frizzled class receptor 2)
- wnt5b (wingless-type MMTV integration site family, member 5b)
- sulf1 (sulfatase 1)
- aplnra (apelin receptor a)
- crabp2b (cellular retinoic acid binding protein 2, b)
- crabp2a (cellular retinoic acid binding protein 2, a)
- epha4a (eph receptor A4a)
- myh10 (myosin, heavy chain 10, non-muscle)
- ihhb (Indian hedgehog signaling molecule b)
- fzd8a (frizzled class receptor 8a)
- vangl2 (VANGL planar cell polarity protein 2)
- bmp2b (bone morphogenetic protein 2b)
- amotl2a (angiomotin like 2a)
- cdh2 (cadherin 2, type 1, N-cadherin (neuronal))
- nrarpa (NOTCH regulated ankyrin repeat protein a)
